Transcription factor: NRL (neural retina leucine zipper)
Species: Homo sapiens
Database: ChEA3, GTEx co-expression library
Content: the 300 genes whose expression follows the factor's most closely across GTEx samples

Co-expressed genes (300):
AP5S1, NDUFA2, ELP6, MRPS11, MRPS28, NDUFA7, RITA1, ISCA2, POLR2J, DUSP28, ACYP2, C1orf50, UQCC6, NDUFAF1, MRPL40, SNRNP25, PAM16, ETFRF1, GCSH, ENTPD3-AS1, NDUFAF6, NDUFC2, ZSCAN16-AS1, SHISA4, MRPL57,
TATDN3, TAPT1, COQ5, RPP25L, IMMP1L, TACO1, ACOT13, UBE2D4, FTCDNL1, FKBP3, GTF3C6, TCAIM, PINK1, SLC25A5-AS1, EMC6, MCRIP2, UQCR10, XTBD1, POLR2I, GATD3, PFDN6, CCDC28B, TUSC2, MTRES1, HAGH,
LINC00515, FMC1, FOXRED1, TXN2, MRPL2, POLDIP2, LINC01816, PTGR2, ENDOG, PTRHD1, PNPLA4, DNAJC19, NDUFA3, TARS2, TIMM10, SMDT1, PARK7, CIAO2B, AP3S2, SMIM20, RCHY1, ZC3HC1, VBP1, ATPAF1, NDUFS7,
ACADM, HINT2, NDUFS3, TRPT1, URB1-DT, AGPAT3, LYRM7, MPI, DUSP26, DNAJC30, DGCR6, PRADC1, NDUFB9, GAMT, LRRC20, SNAPC5, ELP3, ANTKMT, THNSL1, PNPO, NFS1, NDUFB11, EBAG9, DMAC2L, PHYH,
MRPS31, MRPL19, NDUFAF8, MRPS33, PDCD2L, LYRM2, SLIRP, ERAL1, ASPSCR1, RTN4IP1, FXN, APOO, SAR1B, PTS, USE1, MRPL28, POLR3K, SLC25A42, PCCB, PTGES2, ST3GAL3, HAX1, RNF5, TXNL4A, MRPS7,
PKIA, PEX10, CTTNBP2NL, LIPT2, COQ6, LTAP1, NABP2, TMEM205, SELENOK, MYL6B, ANAPC11, TSFM, TMEM38A, HSDL2, SNAPIN, MTLN, ASF1A, HINT3, NAA38, GADD45GIP1, MRPL46, IPO13, RTN2, ACOT8, ALDH5A1,
CCDC43, MAPDA, MALSU1, SNHG33, COX17, CWC15, NDUFB2-AS1, EXOC3-AS1, CINP, SPAG7, SIRT5, MRPS17, ISCA1, DCAF11, UCN, HBS1L, SNTA1, NDUFB6, MRPL34, HDIP1, COA6, MRPL27, TTC1, LIAS, MED9,
UROS, SMIM26, SCRN3, RBX1, VDAC3, DNAJA3, CMC2, TOB1-AS1, NDUFV2, ANAPC15, DMAC1, VAPB, MRPL38, DENND4C, CLYBL, SOX9-AS1, NDUFC1, SDHB, LDHD, PDCD6IP, SLC25A11, SNRNP35, TMEM14B, RNF34, ARMC6,
TARS3, TXNL1, CLPP, ANKRD39, EMC9, MON1A, DIS3L, MRPL20, CAMKMT, PRSS56, COQ3, NDUFB3, PIGP, DNAJC28, CHCHD2, PCBD2, SIRT3, NIPSNAP2, NSL1, THEM4, SFXN4, BOLA3, TIMM17B, GIN1, PIEZO1,
ACAT1, SPDYE3, MRPS18C, CEBPZOS, HGSNAT, MCAT, NDUFA5, FBXL17, TMEM143, KMT2E, ECI1, PDHX, BIN1, FGGY, ARRDC1-AS1, TSLIG1, FAM50B, NDUFB2, LSM4, RRAGD, SGTA, AKTIP, RNF123, NDUFB5, DTWD2,
GCDH, LINC01003, JMJD4, PRKCQ, SURF1, MICU2, ETFBKMT, PLA2G4C, MRPL44, COMMD9, FNDC5, PEX12, TMEM38B, MISO1, CGRRF1, BTBD1, MYOF, ANO5, CHRNA10, MRPL58, NUDT3, CAPN3, MRPL48, COQ10A, TRMT1L,
GOT2, DUSP13B, ASB10, PTPMT1, FIS1, MYOT, MECR, MRPS9, RPL3L, HDDC2, MLST8, NTPCR, ZNF576, DHTKD1, RBMS1, CCDC167, MRPS18B, RPUSD3, LSM10, MRPS24, UBL5, ASB8, TMED1, DPF3, MRPS22
